# Myb (Myb proto-oncogene, transcription factor)

Organism: Mus musculus
Source: ChIP-Atlas target genes
Method: ChIP-seq peaks within 1 kb of the transcription start site, averaged over public experiments; at most 1,000 genes are listed

Genes ranked by mean peak score (1000):
Mmachc, Ccdc163, Urb2, Taf5l, Ccp110, Erlin2, Nfe2, Ndufaf3, Zbed4, Asmt, Rdh11, Sspn, Kif20a, Brd8, Pomt1, Mettl6, Eaf1, H2ax, Calr, Maz, Zzef1, Cyb5d2, Med26, Banp, Tesmin,
Tfr2, Ciao2a, Oasl1, Kdm4d, Cwc15, Rsbn1, Snx27, Calm3, Yipf2, Timm29, Gzf1, Cep43, Tagap1, Cnot6l, Vamp8, Myl6b, Shoc2, Bbip1, Srsf7, Caprin1, Ces2g, Rnf139, Polr1has, Polr1h, Ddit3,
Yy1, Ca1, Cdc20, Mfsd2b, Zc3h7a, Trim56, Tmt1a, Ilf3, Pigv, Capza1, Tmcc2, Ptpa, Crat, Ccdc61, Sugct, Mplkip, Epor, Mpzl2, Snrnp35, Cox20, Supt20, Zfp91, Lpxn, Diablo, Psmd3,
Xpo5, Polh, Sde2, Cbll1, Pradc1, Cct7, Sesn1, Cep57l1, Wdr37, Hyls1, Spty2d1, Ap2b1, Nol8, Cenpp, Rmnd1, Dcph1, Odad1, Acyp1, Ruvbl2, Gys1, Iba57, Pef1, Birc2, Eif4e, Mst1r,
Cpox, Vta1, Clta, Dhx8, Vcpip1, Ints7, Dtl, Rpl22, Psmg2, Cep76, Mis18bp1, Cep70, 0610030E20Rik, Hnrnph1, Prrc2a, Dars2, Primpol, Casp3, Cacna1c, Ppip5k2, Lmo2, Gin1, Asb1, Ptrhd1, Cenpo,
Zfp1, Slc40a1, Tbc1d25, Or10j3b, Edc4, Sprtn, Exoc8, Matcap2, Slx4ip, Mkks, Ddx39a, Lyl1, Arl6ip1, Erln, Ldb1, Tmbim4, Art4, Ctse, Kat7, Anln, Ermp1, Rps29, 9430015G10Rik, Dnajc10, Strbp,
Kif3b, Sik3, Pafah1b2, Bclaf1, Rabgef1, Bcl2l13, Zfp882, Pus10, Pbx4, Lcorl, Atxn7l1, Bcl2l12, Gypa, Srfbp1, Phrf1, Rbbp5, Ppox, Spn, Nfe2l2, Eri3, Tnfaip2, Sub1, Mcrs1, Il1rl1, Snrpc,
Kctd7, Ddb1, Cep83, Nmt1, Cox7c, Sdccag8, Rrm1, Cep170, Palb2, Dctn5, Nup62, Il4i1b, Atf5, Kdm5c, Gtf3c6, Tbc1d31, Entrep3, Kdm8, Exoc2, Ptprv, Ptpn7, Unk, Snrpb2, Evi2b, Mtf2,
Ifrd2, Smc4, Ift80, Ezh2, Fxn, Tmem217, Tbc1d22b, Znfx1, Ubox5, Fastkd5, Zfp54, Gnai3, Hsp90aa1, Cox19, Ckap2l, Psme3, Pheta2, Sugp2, Armc6, Tcp1, Mrpl18, Zfyve1, Zfp560, Hps5, Gtf2h1,
Utp18, Mbtd1, Slc25a21, Dynlt2a2, Dynlt2a3, Tmem260, Tchp, Ssna1, Anapc2, Tspo2, B9d2, Man1b1, Tcte3, Hmga1b, Hmga1, Ripor1, Rdm1, Map2k5, Ermardl1, Nuf2, Depdc1b, Swi5, Golga2, Ppan, Pigq,
Arap3, Tbcel, Trappc1, Cntrob, Ermardl2, Hdac7, Polr2a, Ermard, Trim10, Pgk1, Gmfb, Dvl2, Zfp433, Ubap2, Gm32687, Rassf1, Asrgl1, Rlf, Naa25, Cep295, Spta1, Tbp, Nr2c2, Dnajb1, Pdss1,
Rnf7, Hspa5, Stk16, Glb1l, Lrwd1, Alkbh4, Ywhah, Ranbp2, Mnd1, Pabpc1, Ndufs5, Zfp207, Cstf1, Aurka, Lin52, Aldh6a1, Srsf2, Mfsd11, Nup153, Rrp1, Dph1, Med20, Gm20517, Bysl, Arl2,
Rer1, Morn1, Macir, Lsm5, Aasdh, Nudcd3, Ube2t, Mdc1, Dtx4, Arhgap33, Cand1, Aaas, Timm9, Srsf1, 2700049A03Rik, Isca1, Bpnt2, Vapa, Mbtps2, Cdkn2aip, Recql, Golt1b, Tbc1d13, Pigu, Bbs9,
Trmt112, Prdx5, Cep20, Stam, Mrps23, Gata1, C87436, Tnfaip8, Tedc1, Setd5, Opa3, Ddx49, Cope, Tssc4, Mlec, Mettl25, Ccdc59, H4c3, Dpy19l4, Arhgap11a, Gpn3, Fam216a, Ambra1, Supv3l1, Knl1,
Specc1, Ccdc88a, Ubb, H4c8, Zmat1, Mark2, Ercc2, Fyco1, Znhit3, Ino80, Cdc37l1, Snca, Poc5, Mphosph9, Mtrfr, Dctn4, Rps15, Vps37a, Cnot7, Brf1, Raver1, Nicn1, Nat10, Rps27rt, Rab13,
Cuedc1, Ank1, Rbm14, Morf4l1, Gm21992, Mat2b, Tex14, Drg2, Xrcc2, Tmem186, Pmm2, Tal1, Klf1, Cwc25, Hnrnpa2b1, Cbx3, Uqcrq, Mllt10, Psmb2, Def6, Ubr4, Dgat1, Nwd1, Pcnx3, Map3k11,
Slc39a9, Erh, Vps51, Rsrp1, Tmed2, Cdc42ep4, Eapp, Vps28, Rab44, Cbr4, U2surp, Rps19bp1, Nudt13, Haus5, Ptcd1, Epb42, Cpsf4, Ndufs7, Snx1, Mrpl20, H4f16, Arid2, Ptbp1, Ncln, H3c15,
H3c14, Atg101, Ndufaf1, Clpb, Tespa1, Msl2, Clcn3, Pbdc1, Ccdc142, Nxpe4, Wapl, Ermap, Tsen15, Rfx5, Phf7, Milr1, Bap1, Upf1, Grcc10, Spata31f1b, Rad54l, Mrps15, Tgif1, Tti2, Golga1,
Vps72, Vps13d, Spire2, Sephs2, Cox18, Hjurp, Fam149b, Ecd, A730008H23Rik, Slc22a8, Qsox1, Ccar2, Rbm15, Katnal1, Slc33a1, Sec22b, Ckap5, Slfn14, Golga7b, Enkd1, 4933405L10Rik, Arf4, Tmem101, Hemgn, Ppp1ccb,
Ppp1cc, Ptdss2, Coa3, Cntd1, Tnpo3, Emc9, Slc39a3, Zfp263, H4c14, Spg7, Dus1l, Zscan22, Dapk3, Chordc1, Tcam1, Slc35e1, Dusp23, Skp1, Klhl20, Wdpcp, Mdh1, Fancd2, Emc3, Yars1, S100pbp,
Dnajb9, Usp48, Rusf1, Mllt3, Pet117, Kat14, Agbl5, Taok3, Gpam, Tbc1d17, Gal3st2b, Akt1s1, Uspl1, Clp1, Bdp1, Heatr6, Stx18, Taf1c, Rac2, Znhit1, Plod3, Gpr146, Ccdc15, Mcph1, Exosc4,
Cfap298, Nop14, Grk4, Npm2, Cct8, Gnb2, Gle1, Sirt2, Rbsn, Nfkbib, Ccdc77, Stx16, Slc41a3, Lnpep, Zbtb49, Stom, Lyar, Gna12, Slc14a1, Tob1, Or4e2, A630001G21Rik, Ubxn4, Caap1, Commd4,
Add1, Nelfa, Zgrf1, Phf12, Larp7, Skic3, Scrib, Nedd8, Gmpr2, Arsk, Mrpl2, Klc4, Fbp2, Ahctf1, Nploc4, Zfp110, H4c11, Elp5, Ctdnep1, Bcap31, Abcd1, Mtmr7, Rps9, Toe1, Mutyh,
Heatr5a, Frg1, Parl, Nme1, Mettl26, Ash2l, Dock8, Gtf2h3, Eif2b1, Zfp689, Aptx, Fbf1, Trp53rka, Steap3, Gbf1, Srrd, Spi1, Hps4, Mrpl44, Uqcc1, Rptor, Sphk2, Rpl18, Psmb6, Poldip3,
Nprl2, Cyb561d2, Map4k1, Gne, Eif3k, Amz2, Ino80b, Dtymk, Stat3, Setd3, Ccnk, Sowaha, Ppm1g, Fam169a, Txnl4b, Taf9, Rad17, Mlst8, Dhx38, Akirin1, Ak6, Sf3b1, Gins3, Eef2k, Acsl6,
Add2, Taco1, Erdr1x, Tm9sf3, Mrpl1, Fan1, Golga7, Eif3f, Cmas, Lrch4, Ccrl2, Trub2, Nrros, Mrs2, C2cd5, Tmem222, Hnrnpul1, Srebf1, Prpf19, Zfp933, Usp32, Calm2, Gar1, Frat2, Dock10,
Vcf2, 6030468B19Rik, Mbd1, Cpped1, Eif1ad, Banf1, Wee1, Rb1cc1, Esyt2, Amn1, Tut1, Ppp1r35, Cyren, Uhrf2, Wdr36, Urod, Rasa3, Mynn, Zfp598, Nop58, Kcne3, Tnip3, Pgls, Dhx33, Vim,
Sh3gl1, Nup214, Atp5f1b, Tmod3, Ptpre, Tmem167b, Rangap1, Zdhhc5, Wdr62, Zbtb40, Setdb1, Wdr74, Sfxn3, Anapc1, Krr1, Cep85, Zfp617, Pafah2, Coq9, Ciapin1, Trp53rkb, Mmadhc, Atf7ip, Tmem33, Steep1,
Pan2, Leng8, Alyref2, Ubl5, Tmem115, Timm13, Nin, LOC666331, Fbxl12, Smim13, Slc17a4, Sec23ip, 4930503B20Rik, Vps25, Psmb3, Xrn2, Ttll13, Hexim1, Usf3, Pdcd5, Srp19, Tsen54, Ssx2ip, Caskin2, Bms1,
Slc39a11, Dync1i2, Med7, Cltc, Naaa, Aars2, Rbp2, Manbal, Crebl2, Polg2, Med23, Tmem86b, Ppp2r5b, Marchf3, Trap1, Htra2, Zc3h10, Mrpl30, Mitd1, Haus1, Zfp182, Ubxn1, Ndufs2, Fdxacb1, Spata31f1a,
Cfap68, Arid1a, Med6, Ftsj1, Kpnb1, Hhex, Uxt, Rpl9, Rad9a, Prkcsh, Olr1, Lias, Ift172, Odad3, Abcf2, Ppp6r3, Surf6, Psmd7, Phb1, Prr14, H3f3b, H2ac19, H2ac18, H2bc4, H2ac6,
Ciao3, Atp13a1, Adprs, Rfxank, Mef2bl, Borcs8, Snx18, Sf3b2, Gspt1, Ado, Acsf3, Rbm48, Pex1, Nek2, Cdadc1, BC003965, Crlf3, Utp15, Rbm39, Dok3, Ankra2, Frrs1, Cbl, Wiz, Ubqln4,
Ube2j2, Pcnt, Lamtor2, Timm21, Fbxo15, Tfpt, Prpf31, Pkd1l2, Ift46, Ndufa12, Bloc1s5, Zfpl1, Rpl27, Qtrt2, Cdca5, Ccdc191, Tcea1, Icam2, Adss1, Unc50, Pkig, Coa5, Cactin, Aacs, Zfp953,
Tmem69, Slc25a39, H2bc6, Hycc1, Cnot10, Ube4a, Snrnp200, Prpf18, Ifi47, Ap1m1, Anapc11, Alyref, 1810024B03Rik, Lmbr1, Gtf2b, Cdca8, Airim, Trmt10c, Ublcp1, Dnajc11, Zfp438, Mapk14, Cnot1, Tcta, Rhoa,
Dffb, Cep104, Zbtb5, Mat2a, Ddx56, Rsrc1, Tinf2, Snrpa1, Rrp15, Nup133, Mylk3, Hmbs, H3c3, Nup205, Gga1, Spns3, Elf2, Tmub2, Ddx46, Tnfaip1, Taf3, Ift20, Hspa4, Ddx41, Luc7l,
Uba7, Prpf3, N4bp2l2, Slc15a4, Rab8a, Cnep1r1, Clec16a, Thoc1, Gid8, Cyrib, Snx32, Prdm10, Aftph, Sass6, Psma6, Guf1, Papola, Med1, Usp11, Tmem11, Tbl3, Mvk, Mmab, Ints9, Hmbox1,
Bag6, Wdfy2, Txndc11, Smim24, Txlng, Chmp4b, Mrpl4, Senp2, Rpl38, Kel, Ddost, Cep120, Calcoco1, Ndufa10, Pkd2l2, Dcp1a, Chchd3, Tmed5, Tbcd, Scamp4, Ccdc57, Ccdc18, Adat3, Wdr70, Cdk5rap2,
Sar1b, Hmgcs2, H2bc18, Ergic2, Bola1, Zfp143, Ndufa9, Mrpl12, Klhdc4, Ap1g1, Utp3, Polr2j, Haspin, Glcci1, Btbd9, Prkn, Pacrg, Eif2b3, Ate1, Ppp1r11, Ndufa5, Asb15, Uchl5, Samsn1, Ro60,
Prmt5, Ccz1, BC107364, Acp6, Slc35b1, Adamts3, Sf3a3, Nxt2, Mrpl39, Mfn2, Atp7b, Alg11, Slc38a9, Dnaja3, Luc7l2, Commd1, Agtrap, Rpl23, Ropn1l, Nsfl1c, Dnah8, Btrc, Taf1a, Ndufb7, Zfp653,
Wdr76, Pkd1l3, Mfap1a, Immt, Ap2m1, AW549877, Pigc, Cenpu, 4930558K02Rik, Usp36, Sae1, Kbtbd3, Crlf2, Aasdhppt, Top3a, Smcr8, Smarcal1, Lmbr1l, Spns2, Mlx, Usp6nl, Sms, Wdr45b, Rad54l2, Nyx
